Organism: Saccharomyces cerevisiae S288C
Source: Saccharomyces Genome Database phenotype annotations

Genes whose perturbation gives this phenotype (1):
- VMA10 (H(+)-transporting V1 sector ATPase subunit G): reduction of function, classical genetics, YEPD | alkaline conditions, pH 7.5, growth defects at pH 7.5 in 60 mM calcium chloride - vma phenotype PMID:10969085

Phenotype: alkaline pH resistance: absent (calcium dichloride)
Parent terms: is a alkaline pH resistance: absent
